# peptidyl-lysine hydroxylation

Organism: Rattus norvegicus
Source: Gene Ontology annotations
Aspect: biological process
Evidence codes: IDA direct assay; ISS sequence or structural similarity

The hydroxylation of peptidyl-lysine to form peptidyl-hydroxylysine.

Genes annotated directly (2):
- Plod1 (procollagen-lysine, 2-oxoglutarate 5-dioxygenase 1): involved in, IDA PMID:7578263
- P3h4 (prolyl 3-hydroxylase family member 4): involved in, ISS

Further genes annotated to more specific terms (1):
- Jmjd6 (jumonji domain containing 6, arginine demethylase and lysine hydroxylase)

Identifier: GO:0017185
Parent terms: is a protein hydroxylation; is a peptidyl-lysine modification
Child terms with annotated genes: peptidyl-lysine hydroxylation to 5-hydroxy-L-lysine (1)
